Cell type: Chief cell, Stomach
Species: Homo sapiens
Database: CellMarker 2.0
Papers: Human gastrointestinal epithelia of the esophagus, stomach, and duodenum resolved at single-cell resolution. Cell reports 2021 (PMID 33691112)
Tissue: Stomach
Condition: normal

Marker genes (2):
- LIPF (lipase F, gastric type): experiment (PMID 33691112)
- PGA5 (pepsinogen A5): experiment (PMID 33691112)
